Organism: Homo sapiens
Source: Enrichr library PheWeb 2019
Set type: genes mapped to variants associated with a trait
Resource: http://pheweb.sph.umich.edu/

Genes (22):
CADM2 CELF2 CLEC14A CLNK CPNE5 DNAH8 FAT4 FLT4 GALNT18 GRIK2 KLHL4 LINC01644 MRPL3 NOTCH2 NOVA1 OCRL OLFM4 PCM1 SFSWAP SLC35F3 ST8SIA4 TNFSF18

Gene set: Phlebitis and thrombophlebitis of lower extremities
